amyotrophic lateral sclerosis type 1
Rattus norvegicus, Alliance of Genome Resources disease annotations

An amyotrophic lateral sclerosis that has material basis in mutation in the SOD1 gene on chromosome 21. The most common type of familial ALS.

Identifier: DOID:0060193
Synonyms: ALS1; amyotrophic lateral sclerosis 1; FALS
Parent terms: is a autosomal dominant disease; is a autosomal recessive disease; is a amyotrophic lateral sclerosis
Evidence codes: IEA electronic annotation

Associated genes (8):
- Dctn1 (dynactin subunit 1): implicated via orthology, IEA based on DCTN1 (Hsa)
- Nefh (neurofilament heavy chain): implicated via orthology, IEA based on NEFH (Hsa)
- Prph (peripherin): implicated via orthology, IEA based on PRPH (Hsa)
- Sncg (synuclein, gamma): implicated via orthology, IEA based on Sncg (Mmu)
- Sod1 (superoxide dismutase 1): implicated via orthology, IEA based on SOD1 (Hsa), Sod1 (Dme), Sod1 (Mmu)
- Sod2 (superoxide dismutase 2): implicated via orthology, IEA based on Sod2 (Mmu)
- Vegfa (vascular endothelial growth factor A): implicated via orthology, IEA based on Vegfa (Mmu)
- Vps54 (VPS54 subunit of GARP complex): implicated via orthology, IEA based on Vps54 (Mmu)
